juvenile-onset Parkinson's disease
Xenopus tropicalis, Alliance of Genome Resources disease annotations

An early-onset Parkinson's disease that is characterized by onset of motor symptoms prior to 21 years of age.

Identifier: DOID:0060893
Synonyms: juvenile-onset Parkinson disease
Parent terms: is a early-onset Parkinson's disease
Evidence codes: IEA electronic annotation

Associated genes (8):
- atp13a2 (ATPase cation transporting 13A2): implicated via orthology, IEA based on YPK9 (Sce)
- atp13a3 (ATPase type 13A3): implicated via orthology, IEA based on YPK9 (Sce)
- atp13a4 (ATPase type 13A4): implicated via orthology, IEA based on YPK9 (Sce)
- atp13a5 (ATPase type 13A5): implicated via orthology, IEA based on YPK9 (Sce)
- atp13a5l (ATPase type 13A5 like gene 1): implicated via orthology, IEA based on YPK9 (Sce)
- atp13al (ATPase type 13A like): implicated via orthology, IEA based on YPK9 (Sce)
- LOC100494846 (probable cation-transporting ATPase 13A5): implicated via orthology, IEA based on YPK9 (Sce)
- LOC116406486 (probable cation-transporting ATPase 13A4): implicated via orthology, IEA based on YPK9 (Sce)
